Disease: lens disease
Species: Homo sapiens
Database: Rat Genome Database disease ontology annotations
Description: An eye disease that affects the lens of the eye, which is the transparent disc that focuses light to the photosensors in the back of the eye.
Identifier: DOID:110
Synonyms: lens diseases
Parent terms: is a eye disease
Child terms with annotated genes: lens subluxation (10); cataract (239); Aphakia (3)
Evidence codes: EXP inferred from experiment; ISS sequence or structural similarity

Genes annotated directly (3):
- C1QTNF5 (C1q and TNF related 5): EXP from CTD PMID:16123441
- ADAMTSL4 (ADAMTS like 4): ISS from MouseDO
- SIAH2 (siah E3 ubiquitin protein ligase 2): EXP from CTD PMID:24282676

Further genes annotated to more specific terms (248):
LRP2, COL1A2, CAV1, DNMBP, BCOR, TDRD7, CCL11, CTDP1, SUPT7L, FOXE3, COL4A1, TBC1D20, B2M, ATM, P3H2, CAT, CRYGA, CCK, ANKRD11, GALK1, GSTM1, MIR184, NFIA, DMD, NTRK1,
XRCC1, KIF1A, KLHL15, GFAP, PITX3, HYCC1, DKC1, RDH11, SLC16A12-AS1, SIX6, CYP27B1, CHD7, TP53, HPCAL1, IL18, PRPS1, EPHA2, TRPM3, ERCC1, GALT, BFSP2, MMAA, GSTT1, ERCC2, PTEN,
PAX6, MSMO1, ELOVL4, IFNG, ADAM10, UNC45B, IARS2, FAT4, FDXR, SORD, EYA1, ARL2, CRYGB, GFER, SIPA1L3, CLOCK, XDH, FTO, NAT2, MAF, SYN1, AFF4, LEMD2, BRCA2, CHMP4B,
MED27, NUP188, TUBB3, CTH, NACC1, CRYBB2, SLC7A8, MIR204, ABHD12, WT1, HSPG2, TGFBI, COL5A1, RYR1, JAM3, EPM2A, SLC2A1, ALMS1, MYH9, RAB3GAP1, MT-TS2, ARV1, BFSP1, KCNA4, FGFR1,
LTBP2, CASP3, COL18A1, SLC9A1, CRYBB1, CASP9, SNRNP200, PSMC3, SOS1, ADAMTS17, SLC33A1, ITM2B, AKR1B1, GCNT2, FBN1, GJA3, COL11A1, VSX2, GHR, VPS13B, NOTCH1, CRYBA2, SPG7, NFE2L2, SRD5A3,
VPS4A, OPA3, COPB1, GLS, EPG5, PTCH1, ALDH3A1, GPX1, PANK4, MT2A, SMAD4, ALDH18A1, SLC35A2, CRYGD, COL2A1, HSPA1B, FYCO1, GCLC, FEZF2, STAG3, CRYGS, OGG1, POR, INTS1, LIG3,
CRYBA1, AGK, NLRP3, WFS1, ELP4, KLB, GSR, PEX7, FTL, NHLRC1, FDFT1, RAB3GAP2, DDX3X, BFSP2-AS1, CHRNA3, GJA8, CBS, CDKN1B, FGF2, KRAS, SLC16A12, MVK, ESR1, EIF2A, NMNAT1,
SOD1, ARHGAP5, INPP5K, TFAP2A, RAB18, IGSF10, FAM177A1, TKFC, FAS, SARS2, ASPH, ZNF91, TRPV4, NDRG2, SLC2A3, LSS, HSF4, GSTP1, SIL1, CLPB, RAG1, PIK3C2A, ERCC6, ANXA1, PITX2,
CRYBA4, TALDO1, CRYBB3, PON1, CACNA1S, LIM2, SIRT1, DNASE2B, CRYAA, VLDLR, MAP2K1, SOD2, ATP2B1, PEX11B, KIF11, SLC4A4, CRYGC, NHS, GBF1, ATAD3A, MMP3, NR3C1, SCAPER, RHO, UBE3B,
MIR221, MTHFR, WRN, ILDR1, MORC2, RHOA, ACVR1, FAR1, CRYAB, OCRL, EP300, SLC39A13, XYLT2, HDLBP, DYNC1H1, GEMIN4, ARHGAP35, G6PD, SLC19A2, VIM, MMACHC, MIP, GATA6
